Gene list: PMC5291205-srep41905-s3.xlsx-LPS Datasets gmx-Unnamed 9 IRF6
Species: Homo sapiens
Database: Enrichr library Rummagene transcription factors
Study: PMC5291205
Set type: gene sets mined from supplementary tables of open-access papers
Resource: https://rummagene.com/

Genes (75):
- AACS (acetoacetyl-CoA synthetase)
- AATF (apoptosis antagonizing transcription factor)
- ABCE1 (ATP binding cassette subfamily E member 1)
- ACAD8 (acyl-CoA dehydrogenase family member 8)
- ACAT2 (acetyl-CoA acetyltransferase 2)
- ACSL5 (acyl-CoA synthetase long chain family member 5)
- AGR2 (anterior gradient 2, protein disulphide isomerase family member)
- AKR1B1 (aldo-keto reductase family 1 member B)
- ALKBH6 (alkB homolog 6, nucleotide demethylase)
- ANGPTL3 (angiopoietin like 3)
- ATXN2 (ataxin 2)
- BDKRB1 (bradykinin receptor B1)
- CACYBP (calcyclin binding protein)
- CCDC51 (coiled-coil domain containing 51)
- CCT7 (chaperonin containing TCP1 subunit 7)
- CHCHD4 (coiled-coil-helix-coiled-coil-helix domain containing 4)
- CHCHD7 (coiled-coil-helix-coiled-coil-helix domain containing 7)
- CPNE2 (copine 2)
- CTH (cystathionine gamma-lyase)
- CYP8B1 (cytochrome P450 family 8 subfamily B member 1)
- EBP (EBP cholestenol delta-isomerase)
- EEF1AKMT1 (EEF1A lysine methyltransferase 1)
- EIF2D (eukaryotic translation initiation factor 2D)
- ELOVL6 (ELOVL fatty acid elongase 6)
- FABP2 (fatty acid binding protein 2)
- FASN (fatty acid synthase)
- FGF23 (fibroblast growth factor 23)
- FTSJ3 (FtsJ RNA 2'-O-methyltransferase 3)
- G3BP1 (G3BP stress granule assembly factor 1)
- GALE (UDP-galactose-4-epimerase)
- GATM (glycine amidinotransferase)
- GCLM (glutamate-cysteine ligase modifier subunit)
- GDPD1 (glycerophosphodiester phosphodiesterase domain containing 1)
- GIPC1 (GIPC PDZ domain containing family member 1)
- HGH1 (HGH1 cochaperone)
- HMGCS1 (3-hydroxy-3-methylglutaryl-CoA synthase 1)
- HNF1A (HNF1 homeobox A)
- HRH3 (histamine receptor H3)
- HSPA14 (heat shock protein family A (Hsp70) member 14)
- HSPD1 (heat shock protein family D (Hsp60) member 1)
- ME1 (malic enzyme 1)
- MLC1 (modulator of VRAC current 1)
- MPV17L2 (MPV17 mitochondrial inner membrane protein like 2)
- MRAP (melanocortin 2 receptor accessory protein)
- MTFMT (mitochondrial methionyl-tRNA formyltransferase)
- MTO1 (mitochondrial tRNA translation optimization 1)
- MVK (mevalonate kinase)
- MYO1C (myosin IC)
- NIFK (nucleolar protein interacting with the FHA domain of MKI67)
- NOP2 (NOP2 nucleolar protein)
- NUS1 (NUS1 dehydrodolichyl diphosphate synthase subunit)
- PAK1IP1 (PAK1 interacting protein 1)
- PGM2 (phosphoglucomutase 2)
- PITPNB (phosphatidylinositol transfer protein beta)
- PLA2G12A (phospholipase A2 group XIIA)
- POLR2H (RNA polymerase II, I and III subunit H)
- PRDX1 (peroxiredoxin 1)
- PTRH1 (peptidyl-tRNA hydrolase 1 homolog)
- RBCK1 (RANBP2-type and C3HC4-type zinc finger containing 1)
- RCC1 (regulator of chromosome condensation 1)
- RRS1 (regulator of ribosome synthesis 1)
- SCD (stearoyl-CoA desaturase)
- SLC10A2 (solute carrier family 10 member 2)
- SLC16A7 (solute carrier family 16 member 7)
- SLC25A27 (solute carrier family 25 member 27)
- SLC25A39 (solute carrier family 25 member 39)
- SLC39A14 (solute carrier family 39 member 14)
- SMYD5 (SMYD family member 5)
- TENT5C (terminal nucleotidyltransferase 5C)
- TSHZ3 (teashirt zinc finger homeobox 3)
- UGDH (UDP-glucose 6-dehydrogenase)
- WDR55 (WD repeat domain 55)
- YBEY (ybeY metalloendoribonuclease)
- YKT6 (YKT6 vesicular SNARE protein)
- ZPR1 (ZPR1 zinc finger)
